Set: Colon RKO BTO:0001890 RKO R3
Species: Homo sapiens
Database: Enrichr library ProteomicsDB 2020
Set type: proteins with high abundance in a cell line or tissue by mass spectrometry
Resource: https://www.proteomicsdb.org/

Genes (929):
AAMP, AATF, ABCC1, ABCD1, ABHD10, ABHD5, ABHD6, ABRACL, ACAD11, ACO1, ACOT2, ACTR1B, ADAT1, ADCK1, ADNP2, AGMAT, AGO2, AGPAT1, AHDC1, AHSA1, AIFM2, AK1, AKAP1, AKAP10, AKR7A2,
AKR7A3, AKTIP, ALDH6A1, ALG11, ALKBH2, ALKBH8, ALS2, ANAPC1, ANKRD16, ANKRD17, ANKRD50, ANKRD54, ANTXR2, AP4M1, AP5S1, APEX1, ARF5, ARHGAP31, ARHGAP39, ARHGAP5, ARPC1A, ASB6, ASNS, ATAD3A, ATAD3B,
ATG13, ATG7, ATIC, ATOX1, ATP13A3, ATP2A2, ATP5F1A, ATP5F1C, ATP6V1A, ATP6V1B2, ATP7A, ATPAF1, ATPAF2, ATR, AVL9, BAG1, BAG2, BAG5, BARD1, BCAS2, BCCIP, BCKDK, BCL2L12, BCL7C, BCOR,
BCS1L, BDH1, BIRC2, BOP1, BPNT2, BRAF, BRIX1, BRMS1, BSDC1, BTF3L4, BUB3, C1QBP, C3orf38, CABIN1, CAMK1, CAMLG, CAMSAP2, CAPN2, CAPN7, CAPZA2, CARM1, CASZ1, CBFA2T2, CBLB, CBR1,
CCDC126, CCDC127, CCDC50, CCNH, CCT4, CCT7, CD274, CD81, CDAN1, CDC42BPA, CDC42EP1, CDC42EP2, CDK17, CDK2AP1, CDK4, CEP97, CFL2, CHAC2, CHKA, CHORDC1, CHRAC1, CIAO1, CIAPIN1, CLK4, CLNS1A,
CLTCL1, CMBL, CMTM7, COG3, COG6, COMMD9, COMT, COPB2, COPS3, COPS7B, CPNE2, CRCP, CRTC2, CSNK2A2, CSPP1, CSTF1, CTDNEP1, CTH, CTNNAL1, CTR9, CTU2, CUTA, CWC27, CYTH2, DAZAP1,
DCAF13, DCAKD, DCP1A, DCP1B, DDOST, DDRGK1, DDX1, DDX31, DDX39B, DDX49, DDX54, DFFA, DFFB, DGKE, DGKH, DGUOK, DHPS, DHRS7, DHX29, DHX35, DIAPH2, DICER1, DIMT1, DIS3, DIS3L,
DNAJC16, DNAJC3, DNAJC8, DNTTIP2, DOLK, DOLPP1, DPH2, DPY19L1, DRG1, DTNB, DTWD1, DUS2, DUSP11, DUSP12, DVL3, DYNC1I2, DYNLRB1, DYNLT1, DYNLT3, E2F3, ECE2, ECHS1, ECPAS, ECSIT, EDC4,
EEF1B2, EIF1B, EIF2AK4, EIF3D, EIF3I, EIF3K, EIF4ENIF1, EIF6, EMC7, EMG1, ENO2, ENOSF1, EPC1, EPG5, EPN2, EPRS1, ERCC2, ERCC3, ERCC4, ESYT1, ETFDH, EVI5, EXD2, EXOC5, EXOG,
EXOSC2, EXOSC3, EXOSC5, EXOSC8, EXOSC9, EXT2, FAAP100, FAHD1, FAM50A, FAM91A1, FARSB, FASTKD5, FBXL15, FBXL20, FBXL6, FBXO21, FBXO30, FBXW2, FCER1G, FCHO2, FCHSD1, FHIP1B, FIG4, FKBP11, FKBP14,
FKBPL, FLAD1, FNDC3A, FPGT, FRA10AC1, FRMD4A, FSD1L, G6PC3, GAA, GALE, GAPVD1, GAR1, GART, GATAD1, GCAT, GCDH, GCFC2, GDAP2, GDPD1, GDPGP1, GEMIN4, GET3, GFM2, GLIPR1, GLRX2,
GLUD1, GNE, GNL2, GNPDA1, GNPDA2, GNPNAT1, GOLGA7, GPATCH1, GPN3, GPR180, GPS1, GPSM1, GPT2, GRHPR, GRWD1, GSR, GSS, GSTT1, GTF2E2, GTF2F2, GTF2H1, GTF2H5, GTF2IRD1, GTF3C4, GTF3C5,
GTPBP3, GYS1, HACD3, HAUS3, HDAC8, HDHD3, HELB, HELZ, HERC2, HIRA, HK2, HLCS, HNRNPF, HNRNPH1, HNRNPH3, HNRNPK, HNRNPR, HOMER3, HPDL, HPS5, HSD17B11, HSD17B7, HSDL2, HSF1, HSP90AB2P,
HSPA4, HSPD1, HYI, IAH1, IBTK, IDNK, IFRD2, IGFBP6, IKBIP, ILF2, IMP4, IMPDH1, ING3, ING5, INO80, INO80E, INPP1, INTS15, INTS8, IPO5, IRF3, ISG20L2, ISY1, ITGB8, ITPR3,
JMJD1C, JMJD6, JUN, KAT6A, KAT8, KATNA1, KATNB1, KBTBD8, KCNAB2, KDELR1, KDM6A, KIAA0930, KIF1B, KIF1C, KPNA4, KRR1, KXD1, LAMB3, LARP6, LAS1L, LATS1, LIAS, LIG4, LIN9, LMAN2L,
LMTK2, LONP1, LPIN1, LRP8, LRRC14, LRRC8C, LRRC8E, LRWD1, LSM1, LSM2, LTA4H, LTN1, LYPLA1, LYST, MACO1, MACROD1, MACROH2A1, MAF1, MAFF, MANSC1, MAP2K3, MAP4K5, MAPK3, MAPKAP1, MARS2,
MAST4, MCAT, MCL1, MCM10, ME2, ME3, MED10, MED11, MED13, MED14, MED19, MED4, MED9, MEPCE, METTL15, MGST3, MICAL3, MKLN1, MLXIP, MMS19, MNX1, MOCS3, MORC3, MPST, MRPL10,
MRPL4, MRPL44, MRPS10, MRPS17, MRPS28, MRPS30, MRS2, MSI1, MT-ND2, MTAP, MTFMT, MTIF2, MTMR6, MTRF1L, MUL1, MZT1, NAA10, NAA16, NAA20, NACC2, NAE1, NAF1, NAMPT, NANP, NANS,
NARS1, NAT10, NAXD, NAXE, NBR1, NDEL1, NDFIP1, NDOR1, NDUFA5, NDUFAF5, NDUFAF6, NECAP1, NEDD4, NEK1, NELFB, NFAT5, NFATC3, NFIC, NGDN, NHLRC2, NIFK, NIP7, NISCH, NIT1, NME2,
NOC4L, NOL10, NOL11, NOL12, NOM1, NOMO2, NPC1, NPM3, NR2C2, NR2F6, NRBP1, NSMAF, NT5C, NT5DC3, NTAN1, NTMT1, NUBP2, NUBPL, NUDCD1, NUDT5, NUDT8, NUP62, NUTF2, NXT1, OGFOD1,
OGFOD2, OLA1, OMA1, OPLAH, ORMDL2, OSBP2, OSBPL11, OSBPL1A, OSBPL2, OSBPL8, OSGEP, OTUB1, OTUD4, OTUD6B, OTUD7B, OXCT1, OXSM, PAFAH1B2, PAK1IP1, PANX1, PARP2, PARS2, PCGF6, PDE12, PDE6D,
PDHA1, PDRG1, PDXK, PDZD8, PEBP1, PEX6, PFAS, PFDN5, PFDN6, PFKFB3, PGM2, PGPEP1, PHB1, PHC2, PHF10, PHF12, PHF21A, PHKA1, PHLDA1, PI4K2A, PIAS2, PIKFYVE, PLEK2, PLRG1, PLXNA2,
PMPCA, PMPCB, PNPLA2, PNPLA8, PODXL2, POLI, POLK, POLR1A, POLR1C, POLR3A, POLR3H, POP5, POT1, PPCDC, PPIA, PPID, PPIE, PPIL4, PPIP5K1, PPOX, PPP1R35, PPP1R37, PPP1R9A, PPP4C, PRDM10,
PRDM2, PRDX3, PRDX6, PREB, PRKAG2, PRKCI, PRKCZ, PRPF19, PRPSAP1, PRRC1, PSMA2, PSMA5, PSMC4, PSMC5, PSMD5, PSMG1, PSMG4, PTBP1, PTBP3, PTCD1, PTCD3, PTER, PTGES2, PTGR1, PTK2,
PTPA, PTPN3, PTRH1, PURA, PUS10, PUS3, PWP1, PWP2, PXK, QSOX2, R3HCC1, R3HCC1L, RAB10, RAB11FIP5, RAB1A, RAB1B, RAB22A, RAB3IP, RAB5A, RABIF, RAD51C, RANBP6, RARS1, RASA1, RAVER2,
RB1CC1, RBBP4, RBBP9, RBL1, RBM15B, RBM19, RBM39, RC3H1, RCC1, RCL1, RECQL, REST, RFC3, RFFL, RFXANK, RHOT2, RIC8A, RICTOR, RILPL1, RIMOC1, RING1, RMDN2, RNF139, RNF169, RNF41,
RPA3, RPAIN, RPAP2, RPE, RPF1, RPF2, RPL11, RPL17, RPL23, RPL30, RPL38, RPL7L1, RPL8, RPL9P8, RPLP1, RPN1, RPN2, RPP21, RPP40, RPS15, RPS15A, RPS3, RRP12, RRP7A, RSAD1,
RTCB, RTKN, RUVBL1, RXRA, RXRB, SACK1F, SACK1G, SAMD4A, SAMD4B, SAR1A, SARS1, SBDS, SCAND1, SCLY, SCRN3, SCYL2, SEC14L2, SECISBP2, SEH1L, SELENOM, SENP6, SEPHS1, SEPHS2, SETD1B, SETD7,
SF3B3, SFN, SFR1, SFSWAP, SGTA, SGTB, SH3GLB1, SH3RF1, SHMT2, SIK2, SIX4, SKIC8, SLC12A4, SLC25A32, SLC27A2, SLC27A4, SLC38A2, SLC38A9, SLC39A14, SLC5A6, SLC75A1, SLC7A6, SMAD5, SMG7, SMG8,
SMS, SMUG1, SMURF2, SMYD4, SNAP47, SNAPC1, SNIP1, SNRNP200, SNRNP35, SNRNP40, SNX14, SNX21, SOD1, SORBS3, SORD, SPATS2, SPG7, SPHK2, SPIRE1, SPOUT1, SPR, SPRYD3, SPRYD4, SREBF2, SRM,
SRSF10, SSB, SSH1, SSR4, STARD13, STARD3, STOML2, STXBP1, STYX, SUFU, SURF4, TAB1, TADA2B, TAF1, TAF11, TAF2, TAF4, TAF6, TAF6L, TAF9, TANC1, TARS3, TATDN3, TBC1D10A, TBC1D23,
TBC1D24, TBCEL, TBL1XR1, TBL3, TBX3, TCP1, TEAD1, TENT4B, TEPSIN, TEX2, TFCP2, THAP12, THNSL1, THOC3, THOC6, TIMM17A, TIMM8A, TMCO4, TMED9, TMEM115, TMEM126B, TMEM168, TMEM43, TMEM70, TMEM9B,
TMF1, TMLHE, TMUB2, TNFRSF10A, TNPO2, TNPO3, TNRC18, TNRC6C, TOMM34, TOMM40, TOMM40L, TONSL, TOR1AIP2, TOX4, TP53I3, TPCN1, TPRG1L, TPRKB, TPT1, TRA2B, TRAM2, TRAP1, TRERF1, TRIM14, TRIM36,
TRIM72, TRMT1, TRMT11, TRMT13, TRMT5, TRMT6, TRMT61A, TRPC4AP, TRUB2, TSC1, TSEN54, TSLIG3A, TSPYL1, TSR1, TSTD1, TTC12, TTC27, TTI1, TUBA1C, TUBA4A, TUBB8, TUBGCP2, TUFT1, TUSC2, TUT4,
TUT7, TXN2, U2AF1, U2AF2, UAP1, UAP1L1, UBE2B, UBE2F, UBE2N, UBE3C, UBE4A, UBQLN1, UBR4, UBXN2B, UCKL1, UGCG, UGT8, ULK3, UMPS, UPP1, UPRT, UQCRC1, UQCRFS1, UROD, USP39,
USP40, USP5, USP7, USP9X, UTP11, UTP20, UTP23, UTP25, VDAC2, VDAC3, VPS13D, VPS26A, VPS54, WARS2, WASL, WDR12, WDR20, WDR26, WDR3, WDR35, WDR4, WDR41, WDR43, WDR45, WDR45B,
WDR5, WDR55, WDR75, WDR77, WDSUB1, WIPI1, WNK2, WRN, XPNPEP3, XPO4, XPOT, XRCC6, XYLB, YARS2, YIF1A, ZBTB35, ZBTB40, ZBTB7A, ZCCHC4, ZDHHC13, ZEB1, ZFAND1, ZNF143, ZNF148, ZNF277,
ZNF280C, ZNF740, ZNFX1, ZYG11B
